other organism part
Homo sapiens, Harmonizome dataset COMPARTMENTS Curated Protein Localization Evidence Scores

Any constituent part of a secondary organism with which the first organism is interacting. (Gene Ontology, GO_0044217)

Set type: cellular component
Association: protein-cellular component associations by integrating evidence from manual literature curation
Measurement: association by literature curation

Genes (8):
C4B, AQP1, C4BPA, C4BPB, C4A, BICD1, PI4K2A, TMEM229A
